Organism: Homo sapiens
Source: Harmonizome dataset GeneRIF Biological Term Annotations
Set type: biological term
Association: gene-biological term associations from literature-supported statements describing functions of genes
Measurement: association by literature curation

Genes (33):
- RARB (retinoic acid receptor beta)
- ZNF335 (zinc finger protein 335)
- TADA3 (transcriptional adaptor 3)
- CREBBP (CREB binding lysine acetyltransferase)
- RXRA (retinoid X receptor alpha)
- CACUL1 (CDK2 associated cullin domain 1)
- TNIP1 (TNFAIP3 interacting protein 1)
- MYC (MYC proto-oncogene, bHLH transcription factor)
- IRF1 (interferon regulatory factor 1)
- SKI (SKI proto-oncogene)
- CSF3 (colony stimulating factor 3)
- HDAC3 (histone deacetylase 3)
- GNAQ (G protein subunit alpha q)
- MAPK3 (mitogen-activated protein kinase 3)
- KDM6A (lysine demethylase 6A)
- FGF8 (fibroblast growth factor 8)
- TACC1 (transforming acidic coiled-coil containing protein 1)
- RARG (retinoic acid receptor gamma)
- ACTN4 (actinin alpha 4)
- MAPK14 (mitogen-activated protein kinase 14)
- CNOT9 (CCR4-NOT transcription complex subunit 9)
- MAPK1 (mitogen-activated protein kinase 1)
- PHF8 (PHD finger protein 8)
- CNOT6 (CCR4-NOT transcription complex subunit 6)
- KMT2A (lysine methyltransferase 2A)
- TLR5 (toll like receptor 5)
- TGFB2 (transforming growth factor beta 2)
- RUNX1T1 (RUNX1 partner transcriptional co-repressor 1)
- HSPA9 (heat shock protein family A (Hsp70) member 9)
- RARA (retinoic acid receptor alpha)
- CRABP2 (cellular retinoic acid binding protein 2)
- TDG (thymine DNA glycosylase)
- IFNG (interferon gamma)

Gene set: raralpha
